Organism: Homo sapiens
Source: miEAA, GO Annotations indirect mature

microRNAs (24):
- hsa-miR-1224-3p
- hsa-miR-1260a
- hsa-miR-1260b
- hsa-miR-130b-5p
- hsa-miR-30e-3p
- hsa-miR-3121-5p
- hsa-miR-3679-3p
- hsa-miR-4659a-3p
- hsa-miR-4659b-3p
- hsa-miR-4753-3p
- hsa-miR-4768-5p
- hsa-miR-511-5p
- hsa-miR-532-3p
- hsa-miR-5691
- hsa-miR-630
- hsa-miR-6805-3p
- hsa-miR-6817-3p
- hsa-miR-6830-3p
- hsa-miR-6833-3p
- hsa-miR-6873-3p
- hsa-miR-6875-3p
- hsa-miR-6885-3p
- hsa-miR-7110-3p
- hsa-miR-942-5p

microRNA set: positive regulation of protein-glutamine gamma-glutamyltransferase activity (GO:0150074)
